LANATOSIDE C
Homo sapiens, Harmonizome dataset DGIdb Drug Targets 2026

Link: https://dgidb.org/results?searchType=drug&searchTerms=LANATOSIDE C
Set type: drug
Association: protein-drug associations by data aggregation and curation
Measurement: association by data aggregation

Genes (15):
ATP1A4, ATP1A3, ATP1B1, ATP1B3, ATP1B2, FXYD2, ATP1A2, ATP1A1, RAPGEF4, PAX8, SMAD3, IDH1, GMNN, NFE2L2, AR
